# autosomal dominant nonsyndromic deafness 79

Organism: Xenopus tropicalis
Source: Alliance of Genome Resources disease annotations
Evidence codes: IEA electronic annotation

An autosomal dominant nonsyndromic deafness that has material basis in heterozygous mutation in the SCD5 gene on chromosome 4q21.22.

Associated genes (1):
- scd (stearoyl-CoA desaturase (delta-9-desaturase)): implicated via orthology, IEA based on SCD5 (Hsa)

Identifier: DOID:0112160
Synonyms: autosomal dominant deafness 79; DFNA79; HEARING LOSS, AUTOSOMAL DOMINANT 79
Parent terms: is a autosomal dominant nonsyndromic deafness
